adrenal hyperplasia
Homo sapiens, Harmonizome dataset HPO Gene-Disease Associations

Enlargement of the adrenal gland. (Human Phenotype Ontology, HP_0008221)

Link: http://compbio.charite.de/hpoweb/showterm?id=HP:0008221
Set type: phenotype
Association: gene-phenotype associations by mapping disease genes to disease phenotypes
Measurement: association by data aggregation

Genes (7):
- PDE8B (phosphodiesterase 8B)
- GNAS (GNAS complex locus)
- KCNJ5 (potassium inwardly rectifying channel subfamily J member 5)
- HSD3B2 (hydroxy-delta-5-steroid dehydrogenase, 3 beta- and steroid delta-isomerase 2)
- PRKACA (protein kinase cAMP-activated catalytic subunit alpha)
- POR (cytochrome p450 oxidoreductase)
- CYP11B1 (cytochrome P450 family 11 subfamily B member 1)
